Gene set: Folic Acid Deficiency
Species: Homo sapiens
Database: Enrichr library DisGeNET
Set type: genes associated with a disease
Resource: https://www.disgenet.org

Genes (31):
ABCG2 BCL2 BRCA1 BRCA2 C5 C5AR1 CBS DHFR DKK1 DNMT1 ESR1 FPGS H2AX HSPA5 IGF1 IL2 MTHFD1 MTHFR MTR MTRR PAX3 PCBP1 PSEN1 RFC1 ROS1
SHMT1 SLC19A1 SLC46A1 TAGLN TGFB1 TYMS
